Organism: Mus musculus
Source: miEAA, GO Annotations indirect mature

microRNAs (15):
- mmu-let-7b-5p
- mmu-miR-141-3p
- mmu-miR-15a-5p
- mmu-miR-181a-5p
- mmu-miR-190a-5p
- mmu-miR-19b-3p
- mmu-miR-200a-3p
- mmu-miR-223-3p
- mmu-miR-297a-5p
- mmu-miR-301b-3p
- mmu-miR-30e-5p
- mmu-miR-34b-5p
- mmu-miR-362-5p
- mmu-miR-425-5p
- mmu-miR-7b-5p

microRNA set: neuronal signal transduction (GO:0023041)
